PLEKHB1 (Homo sapiens): relations recorded in curated interaction databases

PLEKHB1 interacts with A4GALT (BioGRID) [PMID 33961781]; ACVR1 (BIND/HPRD) [PMID 15761153]; ATF1 (BIND) [PMID 15806162]; ATF2 (BIND) [PMID 15546613]; ATXN1 (IntAct/BioGRID) [PMID 23275563]; AVPR1B (BioGRID) [PMID 33961781]; BAG3 (IntAct/BioGRID) [PMID 32296183]; BCL3 (BIND) [PMID 15829968]; BMPR1B (BIND/HPRD) [PMID 15761153]; BTG3 (IntAct) [PMID 35914814]; C10orf55 (IntAct/BioGRID) [PMID 32296183]; CCR8 (IntAct/BioGRID) [PMID 28298427]; CHUK (BIND) [PMID 15494311, 15808510]; CREB1 (BIND) [PMID 15806162]; CREBBP (BIND) [PMID 15808510]; CTLA4 (BioGRID) [PMID 33961781]; CTNNB1 (BIND) [PMID 15592430, 15829968]; DDX39A (BioGRID) [PMID 32393512]; DMWD (IntAct) [PMID 32814053]; DSCR9 (IntAct) [PMID 35914814]; E2F1 (BIND) [PMID 11799067, 15574337]; E2F2 (BIND) [PMID 15574337]; E2F3 (BIND) [PMID 15574337]; E2F4 (BIND) [PMID 11799067, 15525513, 15782160]; ELK1 (BIND) [PMID 15806162].
PLEKHB1 interacts with EP300 (BIND) [PMID 15494311]; ERBB2 (BIND) [PMID 15380516]; ERCC3 (BIND) [PMID 15893730]; ESR1 (BIND) [PMID 15808510]; ESX1 (BIND) [PMID 15897875]; FFAR1 (BioGRID) [PMID 33961781]; GLIS2 (IntAct/BioGRID) [PMID 32296183]; GNGT1 (HPRD) [PMID 10585447]; GPR45 (BioGRID) [PMID 33961781]; GTF2B (BIND) [PMID 15897875]; H3-4 (BIND) [PMID 15494311]; HDAC3 (BIND) [PMID 15494311, 15829968]; HSPB1 (IntAct) [PMID 32814053]; IFI35 (BIND) [PMID 15380516]; IKBKB (BIND) [PMID 15494311]; JUN (BIND) [PMID 15546613, 15806162]; KAT5 (BIND) [PMID 15829968]; KCNE3 (BioGRID) [PMID 33961781]; KIF1B (IntAct) [PMID 32814053]; KLF2 (BIND) [PMID 15735666]; LCOR (IntAct) [PMID 35914814]; MANSC1 (IntAct/BioGRID) [PMID 28514442, 33961781]; MAP3K1 (BIND) [PMID 15829968]; MBD1 (BIND) [PMID 14633992]; MBD2 (BIND) [PMID 14633992].
PLEKHB1 interacts with MBD3 (BIND) [PMID 14633992]; MECP2 (BIND) [PMID 14633992]; MED1 (BIND) [PMID 15989967]; MYC (BIND) [PMID 15856024]; MYCN (BIND) [PMID 15660126]; NCOA3 (BIND) [PMID 15808510]; NCOR1 (BIND) [PMID 15829968]; NCOR2 (BIND) [PMID 15494311]; NFKB1 (BIND) [PMID 15494311, 15829968]; OR10H1 (BioGRID) [PMID 33961781]; OR10H2 (BioGRID) [PMID 33961781]; ORC2 (BIND) [PMID 15910003]; PIAS2 (BIND) [PMID 15580267]; POLR2A (BIND) [PMID 15565158, 15808510, 15829968, 15899964]; RAP1GDS1 (IntAct/BioGRID) [PMID 25416956, 28514442, 32296183, 33961781]; RB1 (BIND) [PMID 15716956]; RBFOX2 (IntAct/BioGRID) [PMID 26186194, 28514442, 33961781]; RBL2 (BIND) [PMID 15525513]; RBM11 (IntAct) [PMID 35914814]; RELA (BIND) [PMID 15494311, 15652748, 15660126]; RNF11 (IntAct) [PMID 32814053]; RUNX1 (IntAct) [PMID 35914814]; RUVBL1 (BIND) [PMID 15829968]; RUVBL2 (BIND) [PMID 15829968]; SERPINB13 (BIND) [PMID 15829968].
PLEKHB1 interacts with SH2D2A (IntAct/BioGRID) [PMID 25814554]; SIDT2 (BioGRID) [PMID 33961781]; SMAD1 (BIND/HPRD) [PMID 15761153]; SP1 (BIND) [PMID 11988536]; SRF (BIND) [PMID 15806162]; TAB2 (BIND) [PMID 15829968]; TAF1 (BIND) [PMID 15899964, 15988478]; TAS1R2 (BioGRID) [PMID 33961781]; TCF7L2 (IntAct) [PMID 32296183]; TGFBR1 (BIND/HPRD) [PMID 15761153]; TLCD5 (BioGRID) [PMID 33961781]; UBE2D1 (BIND) [PMID 15494311]; VENTX (IntAct/BioGRID) [PMID 32296183]; WFS1 (IntAct) [PMID 32814053]; XRCC5 (BIND) [PMID 15910003]; YWHAE (BIND) [PMID 15494311]; ZBTB17 (BIND) [PMID 15856024]; ZBTB33 (BIND) [PMID 15543138]; ZDHHC17 (IntAct/BioGRID) [PMID 24705354].